microRNA set: cerebellum morphogenesis (GO:0021587)
Species: Mus musculus
Database: miEAA, GO Annotations indirect mature

microRNAs (27):
mmu-miR-105, mmu-miR-129-1-3p, mmu-miR-129-2-3p, mmu-miR-150-5p, mmu-miR-183-5p, mmu-miR-19a-3p, mmu-miR-19b-3p, mmu-miR-24-3p, mmu-miR-291a-3p, mmu-miR-294-3p, mmu-miR-295-3p, mmu-miR-301b-3p, mmu-miR-302a-3p, mmu-miR-302b-3p, mmu-miR-302d-3p, mmu-miR-3064-5p, mmu-miR-3085-3p, mmu-miR-30e-5p, mmu-miR-3110-5p, mmu-miR-324-3p, mmu-miR-340-5p, mmu-miR-34a-5p, mmu-miR-34b-5p, mmu-miR-5125, mmu-miR-5127,
mmu-miR-541-5p, mmu-miR-669b-5p
